Organism: Homo sapiens
Source: Enrichr library Rummagene transcription factors
Set type: gene sets mined from supplementary tables of open-access papers
Resource: https://rummagene.com/

Genes (231):
CENPO, FADS2, ACSM2A, HERC2, EGFL8, KRTCAP3, ORM2, PPARG, KLF8, EHMT2, CFAP45, ORM1, UBE2A, HNF1A, HAAO, DIP2B, RXRB, SPIRE1, GRM5, VKORC1, VWA8, TCF7L2, FLI1, SLC6A13, CLPTM1L,
CHST6, WNT4, KANK1, CCDC88B, IL23R, SULT1A3, SCN11A, SLCO1B7, HLA-DRB5, CXCR5, ZEB2, CACNB2, OBP2A, CDKN2B, GCKR, ORMDL3, LEMD2, AHR, TMPRSS6, SLK, MCM8, CATSPER1, RASIP1, SLC35F1, PHEX,
STAT6, ALDH2, SCARB2, TERT, PRSS56, RAB29, ITPA, RSPO3, HLA-DRB1, CARMIL1, MAPK3, COL8A2, PLCE1, TNXB, ZNF385B, SLC10A5, ABCA1, LCORL, ASCC1, CCR2, MAPT, BCAS3, GPLD1, CTLA4, CAMK2D,
DENND2C, MAFB, TYK2, PROCR, POU5F1B, EPGN, SCARB1, SPATA33, CD34, PABPC5, EXOC3L2, BLTP3A, KCNV2, KIF13B, POU5F1, CLMN, XKR4, KCNJ2, MTOR, TRAFD1, ZNF512, SHTN1, PHACTR1, ITIH3, EDEM2,
ADAMTS9, TG, IL13, PITX1, BAG5, MEIS1, IRF1, BMF, DOCK7, CYS1, CHST5, TMEM135, PDE3B, NLRC4, AR, FTO, SRR, CAMSAP2, CSF1, SLCO1B1, ARHGAP11A, HHEX, FEN1, TNXA, THADA,
PRSS3, MPP1, PIP4K2A, SLC5A5, FGF21, FADS1, PMVK, SULT1A4, FAM167A, ZPBP2, LIN28B, SLC44A4, OBP2B, MPO, HLA-DRB3, ITGA9, LHCGR, ATP13A2, SCD, SULT1A1, SULT1A2, ACSM2B, ZC3H11A, IKZF4, ZPR1,
DPEP1, CDKN2A, G6PC2, PRSS3P2, KLF13, SCN1B, CCDC38, EPX, TMEM161B, FNDC3B, IL5RA, TNFSF15, HBS1L, HLA-DQB1, AIF1, PRSS1, SRRT, SNX9, SLC7A9, ADIPOQ, CAMK1G, LDLR, SPRED2, MICB, PDE4D,
OAS3, KCTD13, GATA6, HORMAD2, ABO, BET1L, NCOA1, JMY, BRSK2, AQP1, HLA-DRB4, DCC, MTNR1B, PLA2G6, TNPO3, WDR12, IRF8, ABCG2, ZNF827, LHX3, OASL, ECE1, MYB, RAB3IL1, ACTL7B,
GATA3, RSPO2, IL18RAP, LTF, HLA-DQA1, XBP1, SEBOX, TTC3, KIF21B, PRSS2, HLA-DQA2, MICA, CFB, HLA-DQB2, EPDR1, SLCO1B3, ATP2B1, SACK1E, MIA3, NAT8, STX6, HS3ST4, ZC3H11B, NAT8B, F10,
ABCG8, TYR, STN1, GSDMA, CNTN1, HBE1

Set: PMC5007654-srep32566-s2.xls-DISEASE GENE-POU3F2 POU3F2
Study: PMC5007654
